CTCF-related neurodevelopmental disorder ORPHA:363611
Homo sapiens, Enrichr library Orphanet Augmented 2021

Set type: genes associated with a disease
Resource: http://www.orphadata.org/

Genes (101):
- SF3B3 (splicing factor 3b subunit 3)
- TAF5 (TATA-box binding protein associated factor 5)
- RAD21 (RAD21 cohesin complex component)
- WAC (WW domain containing adaptor with coiled-coil)
- ADNP (activity dependent neuroprotector homeobox)
- USP39 (ubiquitin specific peptidase 39)
- DCAF7 (DDB1 and CUL4 associated factor 7)
- DDX46 (DEAD-box helicase 46)
- CKAP2 (cytoskeleton associated protein 2)
- CTCF (CCCTC-binding factor)
- SLBP (stem-loop histone mRNA binding protein)
- SUPT16H (SPT16 homolog, facilitates chromatin remodeling subunit)
- RRP1B (ribosomal RNA processing 1B)
- UBA2 (ubiquitin like modifier activating enzyme 2)
- WBP11 (WW domain binding protein 11)
- SMARCE1 (SWI/SNF related BAF chromatin remodeling complex subunit E1)
- USP1 (ubiquitin specific peptidase 1)
- POLE3 (DNA polymerase epsilon 3, accessory subunit)
- HNRNPUL1 (heterogeneous nuclear ribonucleoprotein U like 1)
- MCM6 (minichromosome maintenance complex component 6)
- SF3B2 (splicing factor 3b subunit 2)
- ANP32E (acidic nuclear phosphoprotein 32 family member E)
- NUP50 (nucleoporin 50)
- TGS1 (trimethylguanosine synthase 1)
- RFWD3 (ring finger and WD repeat domain 3)
- GTF3C2 (general transcription factor IIIC subunit 2)
- SET (SET nuclear proto-oncogene)
- SNRNP200 (small nuclear ribonucleoprotein U5 subunit 200)
- HNRNPM (heterogeneous nuclear ribonucleoprotein M)
- HNRNPA3 (heterogeneous nuclear ribonucleoprotein A3)
- LMNB1 (lamin B1)
- PPP4R3A (protein phosphatase 4 regulatory subunit 3A)
- SMC1A (structural maintenance of chromosomes 1A)
- SMARCC1 (SWI/SNF related BAF chromatin remodeling complex subunit C1)
- HNRNPC (heterogeneous nuclear ribonucleoprotein C)
- HNRNPD (heterogeneous nuclear ribonucleoprotein D)
- SNW1 (SNW domain containing 1)
- PTBP1 (polypyrimidine tract binding protein 1)
- WDR82 (WD repeat domain 82)
- ZBTB2 (zinc finger and BTB domain containing 2)
- THRAP3 (thyroid hormone receptor associated protein 3)
- CHAF1A (chromatin assembly factor 1 subunit A)
- CNOT1 (CCR4-NOT transcription complex subunit 1)
- RBM12 (RNA binding motif protein 12)
- SERBP1 (SERPINE1 mRNA binding protein 1)
- DEK (DEK proto-oncogene)
- NCAPD2 (non-SMC condensin I complex subunit D2)
- TMPO (thymopoietin)
- XPO7 (exportin 7)
- SIN3A (SIN3 transcription regulator family member A)
- WAPL (WAPL cohesin release factor)
- HNRNPL (heterogeneous nuclear ribonucleoprotein L)
- CHD4 (chromodomain helicase DNA binding protein 4)
- UBE2G1 (ubiquitin conjugating enzyme E2 G1)
- HNRNPK (heterogeneous nuclear ribonucleoprotein K)
- SUZ12 (SUZ12 polycomb repressive complex 2 subunit)
- LSM14A (LSM14A mRNA processing body assembly factor)
- UBTF (upstream binding transcription factor)
- HNRNPF (heterogeneous nuclear ribonucleoprotein F)
- CTR9 (CTR9 component of Paf1/RNA polymerase II complex)
- ILF3 (interleukin enhancer binding factor 3)
- XRN2 (5'-3' exoribonuclease 2)
- ZNF367 (zinc finger protein 367)
- TOPBP1 (DNA topoisomerase II binding protein 1)
- SMARCA5 (SNF2 related chromatin remodeling ATPase 5)
- PDS5A (PDS5 cohesin associated factor A)
- PRIM1 (DNA primase subunit 1)
- HNRNPAB (heterogeneous nuclear ribonucleoprotein A/B)
- BRD7 (bromodomain containing 7)
- HMGN1 (high mobility group nucleosome binding domain 1)
- ZBTB14 (zinc finger and BTB domain containing 14)
- CRKL (CRK like proto-oncogene, adaptor protein)
- PTMA (prothymosin alpha)
- KHDRBS1 (KH RNA binding domain containing, signal transduction associated 1)
- CPSF6 (cleavage and polyadenylation specific factor 6)
- THAP12 (THAP domain containing 12)
- ANP32A (acidic nuclear phosphoprotein 32 family member A)
- GSPT1 (G1 to S phase transition 1)
- PPM1G (protein phosphatase, Mg2+/Mn2+ dependent 1G)
- KIF2A (kinesin family member 2A)
- NUP160 (nucleoporin 160)
- NUDT21 (nudix hydrolase 21)
- USP10 (ubiquitin specific peptidase 10)
- BAZ1B (bromodomain adjacent to zinc finger domain 1B)
- USP7 (ubiquitin specific peptidase 7)
- HNRNPR (heterogeneous nuclear ribonucleoprotein R)
- NONO (non-POU domain containing octamer binding)
- NUP153 (nucleoporin 153)
- DHX9 (DExH-box helicase 9)
- RBMX (RNA binding motif protein X-linked)
- RCC2 (regulator of chromosome condensation 2)
- KPNB1 (karyopherin subunit beta 1)
- SART3 (spliceosome associated factor 3, U4/U6 recycling protein)
- ARHGAP19 (Rho GTPase activating protein 19)
- SMC3 (structural maintenance of chromosomes 3)
- PPP1CC (protein phosphatase 1 catalytic subunit gamma)
- ZBED4 (zinc finger BED-type containing 4)
- SF3A1 (splicing factor 3a subunit 1)
- EWSR1 (EWS RNA binding protein 1)
- SMC2 (structural maintenance of chromosomes 2)
- CNOT6 (CCR4-NOT transcription complex subunit 6)
